Organism: Mus musculus
Source: Alliance of Genome Resources curated wild-type expression
Aspect: anatomical structure

Genes expressed here (4):
- Bst1 (bone marrow stromal cell antigen 1): (TS25, immunohistochemistry) PMID:28340569
- Id2 (inhibitor of DNA binding 2): (TS22, RNA in situ) PMID:8989524
- Nes (nestin): (TS25, immunohistochemistry) PMID:28340569
- Prox1 (prospero homeobox 1): (TS22, RNA in situ) PMID:17117441; (TS22, immunohistochemistry) PMID:17117441

Structure: hypothalamus subventricular zone
Identifier: EMAPA:36602
Parent terms: is a diencephalon subventricular zone; part of hypothalamus
